GO Biological Process Annotations
Organism: Homo sapiens
Source: Harmonizome
curated annotations of genes with biological processes

PDGFB, PDGFRB (metanephric glomerular mesangial cell proliferation involved in metanephros development; The multiplication or reproduction of glomerular mesangial cells in the metanephros, resulting in the expansion of the population. (Gene Ontology, GO_0072262))
PHF2, PHF8 (negative regulation of chromatin silencing at rdna; Any process that decreases the rate, frequency, or extent of the repression of transcription of ribosomal DNA by altering the structure of chromatin. (Gene Ontology, GO_0061188))
TLR2, TLR9, TNF (positive regulation of interleukin-18 production; Any process that activates or increases the frequency, rate, or extent of interleukin-18 production. (Gene Ontology, GO_0032741))
BMP4, BMP7, FLCN, GATA3, WT1 (negative regulation of cell proliferation involved in kidney development; Any process that stops, prevents or reduces the frequency, rate or extent of cell proliferation involved in kidney development. (Gene Ontology, GO_1901723))
DBX1, DMRT3, LHX3, SOX1 (cell fate specification involved in pattern specification; The process involved in the specification of the identity of a cell in a field of cells that is being instructed as to how to differentiate. Once specification has taken place, that cell will be committed to differentiate down a specific pathway if left in its normal environment. (Gene Ontology, GO_0060573))
PRICKLE1 (regulation of cardiac muscle cell myoblast differentiation; Any process that modulates the frequency, rate or extent of cardiac muscle cell myoblast differentiation. (Gene Ontology, GO_2000690))
ECE1, EDN1, EDN2, EDN3, NOS3 (regulation of systemic arterial blood pressure by endothelin; The process in which endothelin modulates the force with which blood passes through the circulatory system. Endothelin is a hormone that is released by the endothelium, and it is a vasoconstrictor. (Gene Ontology, GO_0003100))
HNF1B, PAX2, PAX8 (regulation of mesenchymal cell apoptotic process involved in metanephros development; Any process that modulates the frequency, rate or extent of mesenchymal cell apoptotic process involved in metanephros development. (Gene Ontology, GO_1900211))
COX10, COX15, MT-CO2, CYCS (mitochondrial electron transport, cytochrome c to oxygen; The transfer of electrons from cytochrome c to oxygen that occurs during oxidative phosphorylation, mediated by the multisubunit enzyme known as complex IV. (Gene Ontology, GO_0006123))
AP1G1, LAMP1 (positive regulation of natural killer cell degranulation; Any process that activates or increases the frequency, rate or extent of natural killer cell degranulation. (Gene Ontology, GO_0043323))
SNCA (negative regulation of thrombin receptor signaling pathway; Any process that stops, prevents, or reduces the frequency, rate or extent of thrombin receptor protein signaling pathway activity. A thrombin receptor signaling pathway is the series of molecular signals generated as a consequence of a thrombin receptor binding to one of its physiological ligands. (Gene Ontology, GO_0070495))
ANXA2, FURIN, MTMR2 (negative regulation of receptor catabolic process; Any process that stops, prevents or reduces the frequency, rate or extent of receptor catabolic process. (Gene Ontology, GO_2000645))
EIF2AK2 (evasion or tolerance of immune response of other organism involved in symbiotic interaction; Any process in which an organism avoids the immune response of a second organism, where the two organisms are in a symbiotic interaction. (Gene Ontology, GO_0051805))
CABP1 (negative regulation of cell communication by electrical coupling; Any process that decreases the frequency, rate or extent of cell communication via electrical coupling. Cell communication via electrical coupling is the process that mediates signaling interactions between one cell and another cell by transfer of current between their adjacent cytoplasms via intercellular protein channels. (Gene Ontology, GO_0010651))
F2RL1, NOD2 (positive regulation of defense response to bacterium; Any process that activates or increases the frequency, rate or extent of defense response to bacterium. (Gene Ontology, GO_1900426))
LDLRAD4, PMEPA1, PPM1A, SMAD6, TBX20 (negative regulation of smad protein complex assembly; Any process that decreases the rate, frequency, or extent of SMAD protein complex assembly. SMAD protein complex assembly is the aggregation, arrangement and bonding together of a set of components to form a protein complex that contains SMAD proteins. (Gene Ontology, GO_0010991))
SNAPIN (positive regulation of late endosome to lysosome transport; Any process that activates or increases the frequency, rate or extent of late endosome to lysosome transport. (Gene Ontology, GO_1902824))
AXIN1 (wnt-activated signaling pathway involved in forebrain neuron fate commitment; The series of molecular signals initiated by binding of Wnt protein to a receptor on the surface of the target cell that contributes to the commitment of a neuroblast to aneuronal fate. The neuron will reside in the forebrain. (Gene Ontology, GO_0021881))
ZRANB1 (protein deubiquitination involved in ubiquitin-dependent protein catabolic process; The removal of one or more ubiquitin groups from a protein as part of a process of ubiquitin-dependent protein catabolism. (Gene Ontology, GO_0071947))
AIP, EGLN1, GNAT1, RACK1, MAPK7 (regulation of cyclic-nucleotide phosphodiesterase activity; Any process that modulates the frequency, rate or extent of cyclic nucleotide phosphodiesterase activity, the catalysis of the reaction: nucleotide 3',5'-cyclic phosphate + H2O = nucleotide 5'-phosphate. (Gene Ontology, GO_0051342))
IL13 (positive regulation of pancreatic stellate cell proliferation; Any process that activates or increases the frequency, rate or extent of pancreatic stellate cell proliferation. (Gene Ontology, GO_2000231))
CD46, FOXP3, HLA-G, IL2, CARMIL2 (positive regulation of regulatory t cell differentiation; Any process that activates or increases the frequency, rate or extent of differentiation of regulatory T cells. (Gene Ontology, GO_0045591))
IL10 (negative regulation of interferon-alpha production; Any process that stops, prevents, or reduces the frequency, rate, or extent of interferon-alpha production. (Gene Ontology, GO_0032687))
EIF2AK2 (evasion or tolerance of defense response of other organism involved in symbiotic interaction; Any process, either active or passive, by which an organism avoids or tolerates the effects of a second organism's defense response; the defense response is mounted by the second organism in response to the presence of the first organism, where the two organisms are in a symbiotic interaction. (Gene Ontology, GO_0051807))
SPATA7 (protein localization to photoreceptor outer segment; A process in which a protein is transported to, or maintained in, a location within a photoreceptor outer segment. (Gene Ontology, GO_1903546))
TNNI3 (regulation of systemic arterial blood pressure by ischemic conditions; The process that modulates blood pressure by the detection of carbon dioxide levels in the brain stem. Increased levels activate the sympathetic vasoconstrictor mechanism increasing the force with which blood flows through the circulatory system. (Gene Ontology, GO_0001980))
AKR1C3 (regulation of retinoic acid biosynthetic process; Any process that modulates the frequency, rate or extent of retinoic acid biosynthetic process. (Gene Ontology, GO_1900052))
ANO6, F3 (activation of blood coagulation via clotting cascade; Any process that initiates the clotting cascade of blood coagulation, a cascade of plasma enzymes that is triggered following damage to blood vessels, leading to formation of a clot. (Gene Ontology, GO_0002543))
TNIP1 (modulation by symbiont of host i-kappab kinase/nf-kappab cascade; Any process in which an organism modulates the frequency, rate or extent of host NF-kappaB-mediated signal transduction pathways during the host defense response. The host is defined as the larger of the organisms involved in a symbiotic interaction. (Gene Ontology, GO_0085032))
GAS6, HYAL2, NECTIN2 (fusion of virus membrane with host plasma membrane; Fusion of a viral membrane with the host cell membrane during viral entry. Results in release of the virion contents into the cytoplasm. (Gene Ontology, GO_0019064))
